# TFE3 (transcription factor binding to IGHM enhancer 3)

Organism: Homo sapiens
Source: ChEA3 tissue library, retina
Content: genes co-expressed with the factor in samples of this tissue

Co-expressed genes (300):
ELK1, CTSA, PNPLA6, TICAM1, ARMC7, PLEKHM2, TRIP10, FECH, IQSEC2, WASF2, ELL, AP3D1, SNX9, SDC4, PRPF31, HM13, TM9SF4, PRKD2, CSNK1D, PLP2, RELA, CHMP1A, POFUT1, GSS, TRIM25,
FLII, MOB3A, SPR, SBNO2, ANKRD11, AIFM2, ACO1, SH3KBP1, CAPNS1, ESYT1, DIAPH1, ATF5, CAPZB, NFKB2, PFN1, RGS19, AATF, ZNFX1, R3HDM4, TNIP1, COTL1, SQSTM1, SLC16A13, SLC25A43, SHC1,
CBX6, MYO1C, ZDHHC7, CSNK1G2, KRT18, ASAP1, CAPN1, SMAD3, POLR2E, VANGL1, EPOR, PIEZO1, SHKBP1, TBC1D25, PRR13, ZC3H18, GNA12, GALNS, S100A6, PIP5KL1, ST6GALNAC6, ADRM1, RHBDF2, RER1, TP53TG5,
POLR3H, LTBP4, CPNE1, RRAS, CC2D1B, BCL9L, MAP2K2, RELB, EIF3I, CIB1, BCAR3, PIP4K2C, ATXN2L, RGL3, CANT1, TMEM54, TRADD, ARHGEF35, PPP6R1, STK11, ZNF865, PEDS1-UBE2V1, KIAA0930, TYK2, OTUD5,
TAF6, ZGPAT, SACK1G, TPCN1, TTC7A, ZNF335, DBNDD2, MED15, TWF2, RANGAP1, TAPBP, CNOT12, RAB29, CHST7, VAC14, SLC35A2, KIF1C, PRKAG2, ZNF217, CNN2, RBCK1, DSG2, SCAF1, TMEM102, CRAT,
CIZ1, COASY, SH3BP1, SP6, FKBP1A, MVD, SNAI3, RAB1B, EPHA2, SETD1A, HECTD3, HELZ2, EBI3, S100A13, UBE2Z, ITPR3, CCDC86, PLEC, APEH, EGFR, NAA10, BCAT2, CMTM3, FAM50A, PLBD2,
VAT1, CALR, SPATA2L, MAP2K7, CELSR1, ARF3, EMD, MKNK2, FRMD8, AXIN1, SLC50A1, GNB2, MGAT4B, PLEKHM1, ICAM3, RHOC, HSF1, SHROOM1, PCYT1A, LIF, CORO1B, HYOU1, DDA1, STT3A, WDR45,
RPS6KA1, OSMR, MOB3C, SZRD1, RPL28, ISY1-RAB43, GRB7, KIRREL1, P4HB, ULBP3, ACSS2, WASHC5, IRF3, KIAA1671, ATIC, SLC4A11, ECE1, ELOVL1, ZNF860, XYLT2, FNDC3B, MICAL2, AGRN, ITGB1P1, GRWD1,
SIPA1L3, PTPN14, CEBPB, AC145212.2, ILK, ITGA3, GFUS, EHD1, IFI35, GP1BA, AKT1S1, PPM1M, PEPD, MAFG, MAP7D1, TBC1D2, LSM10, LRP10, CAMTA2, NOB1, CCDC102A, RAB34, ELF4, SLC8B1, ZNF600,
CDK16, POFUT2, SQOR, KCNJ5-AS1, SHFL, PLIN3, DTX2, IER3, CTDP1, IL23A, FBLIM1, SLC9A1, MAP3K6, RAB11FIP5, EIF4G1, VASP, CBS, ASL, MET, ANXA11, NFATC1, DNM2, PES1, VARS1, CTU2,
CH507-9B2.5, B4GALT5, ORMDL2, CHERP, DIAPH2, VDR, BRD4, PXDC1, VAMP3, TXLNA, ATG101, FTH1, DAP, BCL2L1, BAIAP2L1, AARS1, REXO1, PDXK, PPP1CA, EEF2, RASSF3, ZNF575, TIMM22, GPX4, C19orf47,
PGM1, CPNE2, HDAC7, GNL3L, SYMPK, RNPEPL1, TRABD, POLDIP2, RAB5C, PLD2, ANKRD52, SLC39A1, TMCO4, ANO6, ZNF512B, AGPAT2, TNFRSF10B, YTHDF1, UBE2J2, ARHGDIA, PNKP, NPLOC4, STRN4, HSD17B1P1, PXN
